# autosomal recessive intellectual developmental disorder 79

Organism: Homo sapiens
Source: Rat Genome Database disease ontology annotations
Evidence codes: IAGP association of genotype and phenotype

An autosomal recessive intellectual developmental disorder that is characterized by global developmental delay apparent from infancy and that has material basis in compound heterozygous mutation in the TPR gene on chromosome 1q31.1.

Genes annotated directly (1):
- TPR (translocated promoter region, nuclear basket protein): IAGP from OMIM; IAGP from ClinVar PMID:25741868

Identifier: DOID:0061368
Synonyms: MRT79
Parent terms: is a autosomal recessive intellectual developmental disorder
